CA4_198, allen brain
Homo sapiens, Human Reference Atlas ASCT+B tables

Located in: brain
Organ: allen brain
References: Siletti, Kimberly et al. 2022. "Transcriptomic diversity of cell types across the adult human brain." bioRxiv. https://doi.org/10.1101/2022.10.12.511898; https://doi.org/10.1101/2022.10.12.511898

Gene markers (3):
- COL5A2 (collagen type V alpha 2 chain)
- EYS (EGF-like photoreceptor maintenance factor)
- CTXND1 (cortexin domain containing 1)
